NCIH2291 LUNG
Homo sapiens, Enrichr library Cancer Cell Line Encyclopedia

Set type: genes highly expressed in a cancer cell line relative to other lines
Resource: https://portals.broadinstitute.org/ccle/home

Genes (92):
- ABCA17P (ATP binding cassette subfamily A member 17, pseudogene)
- ADGRF5 (adhesion G protein-coupled receptor F5)
- ALPK3 (alpha kinase 3)
- BRINP1 (BMP/retinoic acid inducible neural specific 1)
- BTC (betacellulin)
- C1QTNF4 (C1q and TNF related 4)
- CCK (cholecystokinin)
- CCR10 (C-C motif chemokine receptor 10)
- CILP2 (cartilage intermediate layer protein 2)
- CNTD1 (cyclin N-terminal domain containing 1)
- COX6A2 (cytochrome c oxidase subunit 6A2)
- CRACDL (CRACD like)
- CXCL17 (C-X-C motif chemokine ligand 17)
- DNAH2 (dynein axonemal heavy chain 2)
- DNAH5 (dynein axonemal heavy chain 5)
- DNAJC27-AS1 (DNAJC27 antisense RNA 1)
- DUSP7 (dual specificity phosphatase 7)
- EGFLAM-AS2 (EGFLAM antisense RNA 2)
- EPHX3 (epoxide hydrolase 3)
- ESAM (endothelial cell adhesion molecule)
- FBXL14 (F-box and leucine rich repeat protein 14)
- FCN3 (ficolin 3)
- FLJ35816
- FOXE1 (forkhead box E1)
- HOPX (HOP homeobox)
- HSPA6 (heat shock protein family A (Hsp70) member 6)
- HTR3A (5-hydroxytryptamine receptor 3A)
- HYAL4 (hyaluronidase 4)
- IGFBP1 (insulin like growth factor binding protein 1)
- IL33R (interleukin 33 receptor)
- IL36R (interleukin 36 receptor)
- IL37 (interleukin 37)
- INGX (inhibitor of growth family, X-linked (pseudogene))
- KBTBD12 (kelch repeat and BTB domain containing 12)
- KLHL34 (kelch like family member 34)
- KRABD1 (KRAB domain containing 1)
- LHX6 (LIM homeobox 6)
- LINC00475 (long independently transcribed non-coding RNA 475)
- LINC01618 (long independently transcribed non-coding RNA 1618)
- LOC100505841
- LOC100505877
- LOC100506371
- LOC100507235
- LOC100507429
- LOC100507642
- LOC255167
- LOC285796
- LOC286359 (uncharacterized LOC286359)
- LOC339894
- LOC375196 (uncharacterized LOC375196)
- LOC441025
- LOC643529
- LRRTM1 (leucine rich repeat transmembrane neuronal 1)
- MEI1 (meiotic double-stranded break formation protein 1)
- MSH4 (mutS homolog 4)
- NAPSA (napsin A aspartic peptidase)
- NEFH (neurofilament heavy chain)
- NPTX2 (neuronal pentraxin 2)
- NR3C2 (nuclear receptor subfamily 3 group C member 2)
- NRK (Nik related kinase)
- OR3A1 (olfactory receptor family 3 subfamily A member 1)
- OR3A2 (olfactory receptor family 3 subfamily A member 2)
- OXT (oxytocin/neurophysin I prepropeptide)
- PFN4 (profilin family member 4)
- PRR18 (proline rich 18)
- RFPL1S (RFPL1 antisense RNA 1)
- RNF212 (ring finger protein 212)
- SACK1A (scaffolding CK1 anchoring protein A)
- SDR16C5 (short chain dehydrogenase/reductase family 16C member 5)
- SHC3 (SHC adaptor protein 3)
- SHE (Src homology 2 domain containing E)
- SLC16A8 (solute carrier family 16 member 8)
- SLC1A7 (solute carrier family 1 member 7)
- SMPDL3B (sphingomyelin phosphodiesterase acid like 3B)
- SNTN (sentan, cilia apical structure protein)
- SPDYA (speedy/RINGO cell cycle regulator family member A)
- SPRR1A (small proline rich protein 1A)
- STAG3 (STAG3 cohesin complex component)
- STEAP4 (STEAP4 metalloreductase)
- TAF7L (TATA-box binding protein associated factor 7 like)
- TCAM1P (testicular cell adhesion molecule 1, pseudogene)
- TCN1 (transcobalamin 1)
- TCP11 (t-complex 11)
- TDRD10 (tudor domain containing 10)
- TIPARP-AS1 (TIPARP antisense RNA 1)
- TMPRSS11E (transmembrane serine protease 11E)
- TNNC2 (troponin C2, fast skeletal type)
- UFSP1 (UFM1 specific peptidase 1)
- ZCWPW1 (zinc finger CW-type and PWWP domain containing 1)
- ZFR2 (zinc finger RNA binding protein 2)
- ZNF541 (zinc finger protein 541)
- ZPBP2 (zona pellucida binding protein 2)
